microRNA set: antigen processing and presentation of exogenous peptide antigen via MHC class I, TAP-dependent (GO:0002479)
Species: Homo sapiens
Database: miEAA, GO Annotations indirect mature

microRNAs (10):
- hsa-miR-148a-3p
- hsa-miR-151a-3p
- hsa-miR-199a-5p
- hsa-miR-200b-3p
- hsa-miR-200c-3p
- hsa-miR-218-5p
- hsa-miR-335-5p
- hsa-miR-451a
- hsa-miR-497-5p
- hsa-miR-503-5p
